Organism: Caenorhabditis elegans
Source: WormEnrichr library GO Biological Process AutoRIF Predicted zscore
Set type: genes predicted for the term from their co-expression with genes already linked to it

Genes (199):
alh-6, aqp-7, F49E2.2, C18B2.3, catp-7, aldo-1, D2092.4, him-4, F22E12.1, cpna-2, lbp-6, pes-7, ncx-1, alp-1, mup-2, F35A5.1, deb-1, C05D12.3, ZK1058.9, mlc-2, zyx-1, itr-1, nep-22, kin-2, R07E3.1,
lim-9, ctsa-3.1, T08B1.1, unc-15, lec-1, mua-3, pxn-1, pqn-22, F36G3.1, tric-1B.1, mup-4, mlt-7, tyr-6, C14H10.3, scav-1, act-5, lev-11, gyg-1, adt-2, ptr-14, ugt-17, nep-2, xdh-1, vha-12, H43E16.1,
trak-1, ifa-1, ifb-2, tyr-1, Y47G6A.19, bcat-1, strt-10, prdh-1, unc-82, W05F2.4, mca-2, Y16B4A.2, vha-5, F40A3.6, ucr-2.2, haf-4, T12D8.9, AC3.5, Y32F6A.4, tnt-2, ctsa-2, myo-1, T04F3.1, dsc-4, gldc-1,
mct-4, F44B9.2, tmem-24, F46H5.7, acdh-9, nhx-2, haf-9, unc-27, B0303.11, pcp-3, wah-1, mct-3, dlk-1, saeg-1, atn-1, F53B3.6, gpd-2, zig-12, nkb-3, F52G2.3, ZK1321.4, unc-89, ZC434.9, snf-3, skpo-3,
hum-8, acs-5, cah-3, fbxl-4, maph-1.1, pat-2, itx-1, ketn-1, C18B2.5, got-1.2, F07A11.4, ttr-18, pcp-2, act-1, anmt-2, F49E2.5, mua-6, irg-7, Y54F10AM.8, vha-16, pcp-1, ifp-1, nrfl-1, cah-4, exc-15,
csq-1, T16G12.1, pgp-3, F46H5.3, asb-2, ifb-1, ipgm-1, gsnl-1, ZK809.8, Y45F10B.13, fbl-1, ceh-18, vha-6, C23H3.2, rskn-2, T19D12.1, zipt-13, acox-1.4, tdo-2, F35H10.10, smp-2, hpo-34, C51E3.9, cpna-1, cor-1,
ifd-1, vha-20, kvs-5, dim-1, far-8, Y43F8B.1, W10C8.5, myo-3, pept-1, spig-11, gcst-1, bcf-1, K09A9.6, hrg-11.3, idhg-2, glt-1, F21C10.7, ampd-1, F09B12.3, vha-11, C46G7.2, pho-1, nhl-1, T23E7.2, gas-1,
bas-1, mans-2, pat-12, mlc-1, test-1, ifc-2, cgr-1, gcp-2.1, dct-6, emb-9, K11D9.3, T21C9.6, ZK121.2, nep-17, alh-3, F56F10.1, asp-2, gta-1, vha-15, tba-4, unc-52, K02F3.2, pmt-2, R09H10.5

Set: skeletal myofibril assembly (GO:0014866)
